GO term: rescue of stalled cytosolic ribosome
Species: Homo sapiens
Database: Gene Ontology annotations
Description: A process of cytosolic translational elongation that takes place when a cytosolic ribosome has stalled during translation, and results in freeing the ribosome from the stalled translation complex.
Identifier: GO:0072344
Parent terms: is a cytoplasmic translational elongation; is a ribosome disassembly
Child terms with annotated genes: CAT tailing (1); protein-RNA covalent cross-linking repair (3); rescue of stalled mitochondrial ribosome (3)
Aspect: biological process
Evidence codes: IBA biological aspect of ancestor; IDA direct assay; IEA electronic annotation; IMP mutant phenotype; NAS non-traceable author statement; TAS traceable author statement

Genes annotated directly (35):
- ABCE1 (ATP binding cassette subfamily E member 1): involved in, IDA PMID:21448132; TAS
- ANKZF1 (ankyrin repeat and zinc finger peptidyl tRNA hydrolase 1): involved in, IDA PMID:29632312; IDA PMID:30244831; IDA PMID:31011209; IDA PMID:32075755; 1 more
- ASCC2 (activating signal cointegrator 1 complex subunit 2): involved in, IMP PMID:32099016; IDA PMID:32579943; IDA PMID:36302773
- ASCC3 (activating signal cointegrator 1 complex subunit 3): involved in, IMP PMID:32099016; IDA PMID:32579943; IDA PMID:36302773; TAS
- CDK5RAP3 (CDK5 regulatory subunit associated protein 3): involved in, IMP PMID:32851973; IDA PMID:37595036; IDA PMID:38383785; IDA PMID:38383789
- CUL2 (cullin 2): involved in, TAS
- DDRGK1 (DDRGK domain containing 1): involved in, IDA PMID:37595036; IDA PMID:38383785; IDA PMID:38383789
- EIF4E2 (eukaryotic translation initiation factor 4E family member 2): involved in, IDA PMID:32726578
- ELAC1 (elaC ribonuclease Z 1): involved in, IDA PMID:32075755
- GCN1 (GCN1 activator of EIF2AK4): involved in, IDA PMID:36638793; IDA PMID:37651229; IDA PMID:37951215; IDA PMID:37951216
- GIGYF2 (GRB10 interacting GYF protein 2): involved in, IDA PMID:32726578
- HBS1L (HBS1 like translational GTPase): involved in, IDA PMID:21448132; IDA PMID:27863242; TAS; IBA
- KLHDC10 (kelch domain containing 10): involved in, IDA PMID:33909987
- LTN1 (listerin E3 ubiquitin protein ligase 1): involved in, IDA PMID:25578875; NAS PMID:35452614; TAS; IBA
- NEMF (nuclear export mediator factor): involved in, IDA PMID:25578875; NAS PMID:35452614; IBA
- NPLOC4 (NPL4 homolog, ubiquitin recognition factor): involved in, NAS PMID:35452614
- PELO (pelota mRNA surveillance and ribosome rescue factor): involved in, IDA PMID:21448132; IDA PMID:27863242; IBA
- PTRH1 (peptidyl-tRNA hydrolase 1 homolog): involved in, IDA PMID:30244831
- RACK1 (receptor for activated C kinase 1): involved in, IMP PMID:28132843; IBA
- RCHY1 (ring finger and CHY zinc finger domain containing 1): involved in, IDA PMID:33909987; TAS
- RNF14 (ring finger protein 14): involved in, IDA PMID:27863242; IDA PMID:36638793; IDA PMID:37651229; IDA PMID:37951215; 1 more
- RNF25 (ring finger protein 25): involved in, IDA PMID:27863242; IDA PMID:36638793; IDA PMID:37651229; IDA PMID:37951216; 1 more
- SAYSD1 (SAYSVFN motif domain containing 1): involved in, IDA PMID:36848233; IBA
- SKIC2 (SKI2 subunit of superkiller complex): involved in, IDA PMID:32006463
- SKIC3 (SKI3 subunit of superkiller complex): involved in, IDA PMID:32006463
- SKIC8 (SKI8 subunit of superkiller complex): involved in, IDA PMID:32006463
- TCF25 (TCF25 ribosome quality control complex subunit): involved in, IDA PMID:30244831; NAS PMID:35452614
- TRIP4 (thyroid hormone receptor interactor 4): involved in, IMP PMID:32099016; IDA PMID:32579943; IDA PMID:36302773; IEA
- TRNT1 (tRNA nucleotidyl transferase 1): involved in, IDA PMID:32075755
- UFD1 (ubiquitin recognition factor in ER associated degradation 1): involved in, NAS PMID:35452614
- UFL1 (UFM1 specific ligase 1): involved in, IMP PMID:37036982; IDA PMID:37595036; IDA PMID:38383785; IDA PMID:38383789
- UFSP2 (UFM1 specific peptidase 2): involved in, IDA PMID:38383785
- USP10 (ubiquitin specific peptidase 10): involved in, IDA PMID:31981475; IDA PMID:34348161; IDA PMID:34469731
- VCP (valosin containing protein): involved in, NAS PMID:35452614
- ZNF598 (zinc finger protein 598, E3 ubiquitin ligase): involved in, IDA PMID:28065601; IMP PMID:28132843; IDA PMID:28685749; IDA PMID:30293783; 7 more

Complexes and other annotated entities (1):
- Ribosome quality control complex: involved in, NAS PMID:35452614

Further genes annotated to more specific terms (3):
MRPL58, MTRES1, MTRFR
